Organism: Homo sapiens
Source: Harmonizome dataset CTD Gene-Disease Associations
Set type: disease
Association: gene-disease associations by manual literature curation
Measurement: association by literature curation

Genes (16):
YBX1, ESR1, KIT, CLDN4, ERBB2, ALK, EGFR, MIR146B, HOTAIR, YWHAZ, TLK1, PTGS2, PLAU, KLK3, TYMS, AR

Set: Neoplasm Recurrence, Local
Link: http://ctdbase.org/detail.go?type=disease&acc=MESH:D009364
